Organism: Macaca mulatta
Source: Gene Ontology annotations
Aspect: biological process
Evidence codes: IEA electronic annotation

Genes annotated directly (1):
- JAG1 (jagged canonical Notch ligand 1): involved in, IEA

GO term: endocardial cushion cell development
The process whose specific outcome is the progression of an endocardial cushion cell over time, from its formation to the mature state.
Identifier: GO:0061444
Parent terms: is a cardiac cell development; part of endocardial cushion cell differentiation
